# PROX2 (prospero homeobox 2)

Organism: Homo sapiens
Source: ChEA3, GTEx co-expression library
Content: the 300 genes whose expression follows the factor's most closely across GTEx samples

Co-expressed genes (300):
DCAF17, TAS2R5, ZNF284, UBXN7, ZC3HAV1L, ZNF225, ZBTB1, NKAPP1, ZNF550, ZNF718, ZNF224, ZBTB25, MED28, E2F5, ZNF286A, EED, ZNF66, ZNF785, PHF6, SART3, ZNF90, NPAT, ATM, AASDH, ZNF417,
ZNF292, STX18-AS1, RBM12B, NSD3, CPSF6, PIK3CD-AS2, AP4B1-AS1, ZNF283, HCG25, ZNF737, CDK13, ZNF665, ATAD5, FAM111A-DT, SLX4IP, TAS2R20, ZNF623, ZNF808, USP48, PAXIP1-AS2, ZNF234, EIF2AK2, ZNF45, ZCCHC7, FUBP1,
ZSCAN23, ZNF227, ALG10B, MCM3AP-AS1, ITGA4, TIAL1, SMARCAD1, PMS2P3, APOBEC3F, TRPM7, ZNF169, VESTAR, ANAPC1, TRAF1, PRDM2, RFC5, MED17, CTDSPL2, RAD54B, PUS7L, RPL4, ZNF253, ZNF81, SLC35E2A, ANKRD33B,
CEPT1, EIF2S3, EEF1A1, ZNF625, U2SURP, GUSBP2, RPL32P3, MAP3K7, TRMT10B, P2RY10, PAX5, NCOA3, ZNF724, YEATS2, TAMM41, IKZF3, RAD18, FIGNL1, THOC2, ZNF221, VHL, PDS5A, EPG5, UBR5, ZNF397,
IL21R, ZNF182, MRE11, ZNF506, ZNF852, BCL2, ALG10, ZNF430, GPALPP1, PRRC2C, MITD1, SLAMF7, TMPO, SLC16A1-AS1, UHRF2, CGGBP1, BTLA, ZNF318, STAT1, POLH, TAF1, RAB3GAP2, FANCB, ZNF14, ZNF32-AS2,
SLAMF1, ZNF878, SLC9A7, FAM156B, CD70, ZNF567-DT, RBMX, ICE2, ZNF594, IRF4, TNFRSF13B, DNA2, ZNF850, SPN, COX10-DT, ZNF257, TAF1A, CLEC2D, TRMT13, GCSAM, INTS2, FCER2, LY75, PAPOLG, CLEC17A,
FNBP4, TAS2R31, NUP160, LINC00630, POMK, NIN, CDC23, ZCCHC8, ZNF619, ZNF816, BCLAF1, CLECL1, IKZF2, ZNF714, SNRNP48, BPTF, WDR75, DDX31, STAM-DT, NEMP1, HP1BP3, PGBD4, CD40, CASP8AP2, ZNF674,
GCC2-AS1, BORA, ZNF93, SHPRH, MIR155HG, METTL4, KLHL9, PRR3, CD48, LINC00908, PRR14L, STAP1, ZKSCAN3, EIF4B, TTF2, ZNF84, ZNF260, LENG8-AS1, PMS2, TLR7, CEP135, RUMY2, PLEKHA8, NOL8, ZNF776,
LNPEP, SASS6, ZFP14, ADAR, SKP2, FBXO5, SEC24B-AS1, SCAF11, ZBTB24, BFSP2, RBL1, ZFP62, ZSCAN12, ZNF813, GLYATL1B, ZC3H11A, OAS2, ZNF235, CEP44, CD80, USP49, RACK1, ZNF32-AS1, POU2AF1, WDFY1,
LINC00996, RUMY4, NIPBL, RNF111, CAD, APOBEC3D, MTERF1, LINC01694, MIR3142HG, SRRM1, MCOLN2, PURPL, MED23, GOPC, RPS3, NFAT5, LRIG2, PPAT, TASOR, LINC01307, ARID1B, ERCC6, ZNF791, WDR36, INTS4,
ZNF17, BIRC6, EXOSC2, ZNF286B, AHRR, LPXN, CCAR1, MIS18BP1, PHC3, SF3B3, FAM177A1, GPR174, ZNF26, NUP205, LINC01215, RBM26, RHEBL1, MTX3, TFAP4, PRP4K, TSLIG2, TNF, SLC35E2B, INVS, BTN2A3P,
ZBTB12, ZNF445, UXT-AS1, TLR10, RAD52, HNRNPD, MIR181A2HG, TRIM52, FCRLA, RPL23A, ZNF530, CEP290, ZNF611, TMCC1-DT, SCARNA9, FBXO48, ZC3H12C, ARL10, WDR11, KDM2B, CD22, BOD1L1, ZSCAN22, GPR15, STX16
